Relations of Homo sapiens DPT in MSigDB transcription factor motif sets, through Pathway Commons

DPT has its expression controlled by FOXO4; MAZ.